Pathway: Classical Complement Pathway
Species: Homo sapiens
Database: PathWhiz, Enrichment Map gene sets
Identifier: PW065057

Genes (14):
- C1QA (complement C1q A chain)
- C1QB (complement C1q B chain)
- C1QC (complement C1q C chain)
- C1R (complement C1r)
- C1S (complement C1s)
- C2 (complement C2)
- C3 (complement C3)
- C4A (complement C4A (Chido/Rodgers blood group))
- C4B_2 (complement component 4B (Chido/Rodgers blood group), copy 2)
- C5 (complement C5)
- C6 (complement C6)
- C7 (complement C7)
- C8A (complement C8 alpha chain)
- C9 (complement C9)
